Cell type: Macrovascular endothelial cell, Vein
Species: Mus musculus
Database: CellMarker 2.0
Papers: Defining the role of pulmonary endothelial cell heterogeneity in the response to acute lung injury. eLife 2020 (PMID 32091393)
Tissue: Vein
Condition: normal

Marker genes (1):
- Vegfc (vascular endothelial growth factor C): experiment (PMID 32091393)
